Organism: Homo sapiens
Source: SMPDB, Enrichment Map gene sets

Genes (25):
- DHTKD1 (dehydrogenase E1 and transketolase domain containing 1)
- SDHA (succinate dehydrogenase complex flavoprotein subunit A)
- PDHA1 (pyruvate dehydrogenase E1 subunit alpha 1)
- gdhA
- IDH3B (isocitrate dehydrogenase (NAD(+)) 3 non-catalytic subunit beta)
- SUCLG1 (succinate-CoA ligase GDP/ADP-forming subunit alpha)
- MPC1 (mitochondrial pyruvate carrier 1)
- CS (citrate synthase)
- DLAT (dihydrolipoamide S-acetyltransferase)
- SDHD (succinate dehydrogenase complex subunit D)
- FH (fumarate hydratase)
- ACO2 (aconitase 2)
- DLD (dihydrolipoamide dehydrogenase)
- IDH3A (isocitrate dehydrogenase (NAD(+)) 3 catalytic subunit alpha)
- PDHB (pyruvate dehydrogenase E1 subunit beta)
- SUCLG2 (succinate-CoA ligase GDP-forming subunit beta)
- SDHB (succinate dehydrogenase complex iron sulfur subunit B)
- ACO1 (aconitase 1)
- IDH3G (isocitrate dehydrogenase (NAD(+)) 3 non-catalytic subunit gamma)
- SDHC (succinate dehydrogenase complex subunit C)
- IDH2 (isocitrate dehydrogenase (NADP(+)) 2)
- PC (pyruvate carboxylase)
- DLST (dihydrolipoamide S-succinyltransferase)
- GLS2 (glutaminase 2)
- IDH1 (isocitrate dehydrogenase (NADP(+)) 1)

Pathway: The Oncogenic Action of 2-Hydroxyglutarate
Identifier: SMP0002291
